Factor: CNOT3 (CCR4-NOT transcription complex subunit 3) (part 6 of 8)
Species: Homo sapiens
Database: GTRD 20.06
Method: at least one ChIP-seq meta-cluster of the factor in the promoter, -1000 to +100 bp from the transcription start site

Bound genes, continued:
LOC124909376, LOC127814295, LOC283683, LOC284788, LOC285804, LOC286177, LOC347097, LOC375196, LOC388248, LOC388282, LOC389199, LOC389602, LOC390251, LOC390282, LOC392145, LOC392787, LOC400026, LOC400347, LOC400622, LOC400627, LOC400748, LOC401442, LOC403312, LOC441179, LOC441711,
LOC442427, LOC442497, LOC643381, LOC646012, LOC647132, LOC729654, LOC729732, LOC730098, LOC730668, LOC780529, LOH12CR2, LONP1, LONP2, LONRF1, LONRF2P1, LONRF3, LOX, LOXL1, LOXL1-AS1, LOXL2, LOXL3, LOXL4, LPAR1, LPAR2, LPAR3,
LPAR5, LPCAT1, LPCAT3, LPCAT4, LPGAT1, LPGAT1-AS1, LPIN1, LPIN2, LPIN3, LPP, LPP-AS2, LRAT, LRATD1, LRATD2, LRBA, LRCH1, LRCH3, LRCH4, LRCOL1, LRFN1, LRFN2, LRFN3, LRFN4, LRFN5, LRIF1,
LRIG1, LRIG2, LRIG2-DT, LRIG3, LRIG3-DT, LRIT1, LRMDA, LRP1, LRP10, LRP11, LRP11-AS1, LRP12, LRP2, LRP2BP, LRP3, LRP4, LRP4-AS1, LRP5, LRP5L, LRP6, LRP8, LRPAP1, LRPPRC, LRR1, LRRC1,
LRRC10B, LRRC14, LRRC15, LRRC2, LRRC20, LRRC23, LRRC24, LRRC25, LRRC27, LRRC28, LRRC3, LRRC3-DT, LRRC32, LRRC34, LRRC36, LRRC37A11P, LRRC37A17P, LRRC37A3, LRRC37A5P, LRRC37A6P, LRRC37A7P, LRRC37B, LRRC3B, LRRC4, LRRC40,
LRRC41, LRRC42, LRRC43, LRRC45, LRRC46, LRRC47, LRRC49, LRRC4B, LRRC4C, LRRC51, LRRC52-AS1, LRRC56, LRRC57, LRRC59, LRRC61, LRRC63, LRRC7, LRRC71, LRRC72, LRRC73, LRRC74B, LRRC75A, LRRC75B, LRRC78P, LRRC8A,
LRRC8B, LRRC8C, LRRC8C-DT, LRRC8D, LRRC8E, LRRC9, LRRCC1, LRRD1, LRRFIP1, LRRFIP2, LRRIQ3, LRRK1, LRRK2, LRRN1, LRRN2, LRRTM1, LRSAM1, LRTM2, LRWD1, LSAMP, LSG1, LSM1, LSM10, LSM11, LSM12,
LSM14A, LSM14B, LSM2, LSM3, LSM4, LSM5, LSM6, LSM7, LSP1, LSR, LSS, LST1, LTA, LTAP1, LTB4R, LTBP1, LTBP2, LTBP3, LTBP4, LTBR, LTC4S, LTF, LTN1, LTO1, LTV1,
LUC7L, LUC7L2, LUC7L3, LURAP1, LUZP1, LUZP2, LY6D, LY6E, LY6G5C, LY6G6D, LY6H, LY6K, LY6L, LY6S-AS1, LY75, LY75-CD302, LYAR, LYL1, LYN, LYNX1, LYPD1, LYPD2, LYPD3, LYPD4, LYPD5,
LYPD6, LYPD6B, LYPLA1, LYPLA2, LYPLAL1, LYPLAL1-DT, LYRM1, LYRM2, LYRM4, LYRM9, LYSET, LYSMD2, LYSMD3, LYSMD4, LYST, LZIC, LZTFL1, LZTR1, LZTS1, LZTS2, LZTS3, M1AP, M6PR, MAB21L4, MACF1,
MACIR, MACO1, MACROD1, MACROD2, MACROH2A1, MACROH2A2, MAD1L1, MAD2L1, MAD2L1BP, MAD2L2, MADCAM1, MADD, MAEA, MAEL, MAF, MAF1, MAFA, MAFA-AS1, MAFB, MAFF, MAFG, MAFK, MAFTRR, MAG, MAGEA11,
MAGEA4, MAGEB1, MAGEB10, MAGED2, MAGEE1, MAGEF1, MAGI1, MAGI2, MAGI2-AS3, MAGI3, MAGIX, MAGOH, MAGOH-DT, MAGOHB, MAHAC, MAIP1, MAJIN, MAK, MAK16, MAL, MAL2, MALAT1, MALL, MALRD1, MALSU1,
MALT1, MALT1-AS1, MAMDC4, MAML1, MAML2, MAML3, MAMLD1, MAMSTR, MAN1A1, MAN1A2, MAN1B1, MAN1B1-DT, MAN1C1, MAN2A1, MAN2A2, MAN2B1, MAN2B2, MAN2C1, MANBA, MANBAL, MANEA, MANEA-DT, MANEAL, MANF, MANSC1,
MAOA, MAOB, MAP1A, MAP1B, MAP1LC3A, MAP1LC3B, MAP1S, MAP2, MAP2K1, MAP2K2, MAP2K3, MAP2K4, MAP2K4P1, MAP2K5, MAP2K5-DT, MAP2K7, MAP3K1, MAP3K10, MAP3K11, MAP3K12, MAP3K13, MAP3K14, MAP3K15, MAP3K20, MAP3K20-AS1,
MAP3K21, MAP3K3, MAP3K4, MAP3K5, MAP3K6, MAP3K7, MAP3K7CL, MAP3K8, MAP3K9, MAP3K9-DT, MAP4, MAP4K1, MAP4K1-AS1, MAP4K2, MAP4K3, MAP4K3-DT, MAP4K4, MAP4K5, MAP6, MAP6D1, MAP7-AS1, MAP7D1, MAP7D2, MAP7D3, MAPDA,
MAPK1, MAPK10, MAPK11, MAPK12, MAPK13, MAPK14, MAPK15, MAPK1IP1L, MAPK3, MAPK4, MAPK6, MAPK6-DT, MAPK7, MAPK8, MAPK8IP1, MAPK8IP1P1, MAPK8IP2, MAPK8IP3, MAPK9, MAPK9-DT, MAPKAP1, MAPKAPK2, MAPKAPK3, MAPKAPK5, MAPKAPK5-AS1,
MAPKBP1, MAPRE1, MAPRE2, MAPRE3, MAPT, MAPT-IT1, MARCHF1, MARCHF10, MARCHF10-DT, MARCHF11, MARCHF2, MARCHF3, MARCHF4, MARCHF5, MARCHF6, MARCHF6-DT, MARCHF7, MARCHF8, MARCHF9, MARCKS, MARCKSL1, MARF1, MARK1, MARK2, MARK2P12,
MARK3, MARK4, MARS1, MARS2, MARVELD1, MARVELD2, MARVELD3, MASP2, MAST1, MAST2, MAST3, MAST4, MASTL, MAT2A, MAT2B, MATCAP1, MATCAP2, MATK, MATN1, MATN1-AS1, MATN2, MATN3, MATN4, MATR3, MAU2,
MAVS, MAX, MAZ, MB, MBD1, MBD2, MBD3, MBD3L1, MBD4, MBD5, MBD6, MBIP, MBL1P, MBLAC1, MBLAC2, MBNL1, MBNL3, MBOAT1, MBOAT2, MBOAT7, MBP, MBTD1, MBTPS1, MBTPS2, MC1R,
MC5R, MCAM, MCAT, MCC, MCCC1, MCCC2, MCEE, MCF2, MCF2L, MCF2L2, MCFD2, MCHR1, MCHR2-AS1, MCIDAS, MCL1, MCM10, MCM2, MCM3AP, MCM3AP-AS1, MCM4, MCM5, MCM7, MCM8, MCM8-AS1, MCM9,
MCMBP, MCMDC2, MCOLN1, MCOLN2, MCOLN3, MCPH1, MCPH1-DT, MCRIP1, MCRIP2, MCRS1, MCTP1, MCTP2, MCTS2, MCU, MCUB, MCUR1, MDC1, MDC1-AS1, MDFI, MDFIC, MDGA1, MDGA2, MDH1, MDH1B, MDH2,
MDK, MDM2, MDM4, MDN1, MDP1, MDS2, ME1, ME2, ME3, MEA1, MEAF6, MEAK7, MECP2, MECR, MED10, MED11, MED12, MED12L, MED13, MED13L, MED14, MED15, MED16, MED17, MED20,
MED21, MED22, MED23, MED24, MED25, MED26, MED27, MED29, MED30, MED31, MED4, MED6, MED8, MED9, MEDAG, MEF2A, MEF2C, MEF2C-AS1, MEF2C-AS2, MEF2D, MEG3, MEGF10, MEGF11, MEGF6, MEGF8,
MEGF9, MEIG1, MEIKIN, MEIOB, MEIOC, MEIOSIN, MEIS1, MEIS2, MEIS3, MEIS3P2, MELK, MELTF, MELTF-AS1, MEMO1, MEMO1P4, MEN1, MEOX2, MEPCE, MERTK, MESD, MESP1, MEST, MESTIT1, MET, METAP1,
METAP1D, METAP2, Metazoa_SRP, METRN, METRNL, METTL1, METTL13, METTL15, METTL17, METTL21A, METTL22, METTL23, METTL24, METTL25, METTL25B, METTL26, METTL27, METTL2A, METTL2B, METTL3, METTL4, METTL5, METTL6, METTL8, METTL9,
MEX3A, MEX3B, MEX3C, MEX3D, MFAP2, MFAP3, MFF, MFF-DT, MFGE8, MFHAS1, MFN1, MFN2, MFNG, MFSD1, MFSD11, MFSD12, MFSD2A, MFSD2B, MFSD6, MFSD6L, MFSD8, MGA, MGAT1, MGAT2, MGAT3,
MGAT4A, MGAT4B, MGAT4C, MGAT4D, MGAT5B, MGC16275, MGLL, MGME1, MGMT, MGRN1, MGST1, MGST3, MHENCR, MIA2, MIA2-AS1, MIA3, MIAT, MIB1, MIB2, MICA, MICAL1, MICAL2, MICAL3, MICALL1, MICALL2,
MICB, MICOS10-DT, MICOS13, MICU1, MICU2, MICU3, MID1IP1, MID2, MIDEAS, MIDEAS-AS1, MIDN, MIEF1, MIEF2, MIEN1, MIER1, MIER2, MIER3, MIF, MIF4GD, MIF4GD-DT, MIGA1, MIGA2, MIIP, MILIP, MIMS1,
MIMS2, MIMT1, MINAR1, MINCR, MINDY1, MINDY2, MINDY2-DT, MINDY4, MINK1, MINPP1, MIOS, MIPEP, MIPEPP3, MIPOL1, MIR1-1, MIR1-1HG, MIR100HG, MIR10B, MIR1180, MIR1193, MIR1226, MIR1227, MIR122HG, MIR1237, MIR1238,
MIR124-1HG, MIR124-2, MIR124-2HG, MIR1244-2, MIR1244-4, MIR1258, MIR125A, MIR1297, MIR1302-3, MIR130AHG, MIR132, MIR1343, MIR137HG, MIR139, MIR141, MIR142HG, MIR148A, MIR149, MIR150, MIR152, MIR153-1, MIR1538, MIR17HG, MIR181C, MIR181D,
MIR183, MIR187, MIR191, MIR1915, MIR1915HG, MIR193A, MIR193B, MIR193BHG, MIR194-2HG, MIR196A1, MIR199A1, MIR199B, MIR200A, MIR200B, MIR200C, MIR200CHG, MIR202HG, MIR203A, MIR205HG, MIR208B, MIR210, MIR210HG, MIR2113HG, MIR212, MIR218-2,
MIR219A2HG, MIR219B, MIR22HG, MIR2392, MIR2467, MIR25, MIR27B, MIR301B, MIR3074, MIR3124, MIR3127, MIR3131, MIR3142HG, MIR3143, MIR3147, MIR3147HG, MIR3150BHG, MIR3153, MIR3154, MIR3165, MIR3170, MIR3176, MIR3178, MIR3180-4, MIR3181,
MIR3183, MIR3185, MIR3186, MIR3188, MIR3189, MIR3190, MIR3195, MIR3197, MIR3199-2, MIR31HG, MIR320A, MIR339, MIR33A, MIR33B, MIR345, MIR34AHG, MIR34B, MIR34C, MIR3613, MIR3621, MIR3659HG, MIR365BHG, MIR3661, MIR3663, MIR3665,
MIR3667HG, MIR3677, MIR3678, MIR3680-2, MIR369, MIR375, MIR378A, MIR378C, MIR378D2HG, MIR3912, MIR3913-1, MIR3928, MIR3934, MIR3936HG, MIR3939, MIR3943, MIR3944, MIR410, MIR412, MIR425, MIR4259, MIR4281, MIR4285, MIR4300HG, MIR4309,
MIR4310, MIR4314, MIR4316, MIR4322, MIR433, MIR4427, MIR4434, MIR4435-2HG, MIR4444-2, MIR4449, MIR4453HG, MIR4458HG, MIR4470, MIR4477B, MIR4478, MIR4479, MIR4482, MIR4487, MIR4488, MIR4492, MIR4497, MIR4498, MIR449C, MIR4500HG, MIR4505,
MIR4508, MIR4512, MIR4513, MIR4515, MIR4519, MIR4520-2, MIR4521, MIR4522, MIR4525, MIR4530, MIR4535, MIR4537, MIR4540, MIR455, MIR4632, MIR4634, MIR4638, MIR4641, MIR4653, MIR4655, MIR4656, MIR4664, MIR4665, MIR4671, MIR4674,
MIR4685, MIR4688, MIR4689, MIR4690, MIR4695, MIR4697HG, MIR4706, MIR4710, MIR4726, MIR4727, MIR4733, MIR4733HG, MIR4734, MIR4746, MIR4749, MIR4754, MIR4757, MIR4767, MIR4783, MIR4787, MIR4795, MIR486-1, MIR486-2, MIR493, MIR4999,
MIR499A, MIR499B, MIR5008, MIR503, MIR5087, MIR5088, MIR5091, MIR5188, MIR5189, MIR5191, MIR548AL, MIR548AW, MIR5588, MIR5680, MIR5681A, MIR5684, MIR5689HG, MIR5691, MIR5695, MIR5696, MIR5700, MIR5707, MIR5708, MIR572, MIR574,
MIR5787, MIR584, MIR589, MIR593, MIR595, MIR596, MIR600HG, MIR602, MIR6075, MIR6080, MIR6081, MIR6090, MIR6127, MIR615, MIR616, MIR6165, MIR619, MIR623, MIR625, MIR638, MIR647, MIR656, MIR662, MIR663B, MIR6720,
MIR6722, MIR6729, MIR6735, MIR6737, MIR6740, MIR6745, MIR6749, MIR6752, MIR6753, MIR6754, MIR6759, MIR6763, MIR6765, MIR6769B, MIR6776, MIR6777, MIR6779, MIR6781, MIR6784, MIR6790, MIR6794, MIR6795, MIR6798, MIR6802, MIR6803,
MIR6807, MIR6810, MIR6815, MIR6821, MIR6825, MIR6829, MIR6832, MIR6846, MIR6853, MIR6858, MIR6868, MIR6891, MIR6892, MIR6893, MIR7150, MIR7152, MIR7153, MIR7155, MIR7160, MIR760, MIR762, MIR762HG, MIR770, MIR7843, MIR7974,
MIR8077, MIR8083, MIR9-1, MIR9-1HG, MIR9-3HG, MIR933, MIR941-1, MIR941-2, MIR941-3, MIR941-4, MIR941-5, MIR96, MIR99B, MIRLET7E, MIRLET7I, MIS12, MIS18A, MIS18BP1, MISFA, MISO1, MISP, MISP3, MITD1, MITF, MIX23,
MKI67, MKKS, MKLN1, MKLN1-AS, MKNK1, MKNK2, MKRN1, MKRN2, MKRN3, MKS1, MKX, MLC1, MLEC, MLF1, MLF1-DT, MLF2, MLH1, MLH3, MLLT1, MLLT10, MLLT3, MLLT6, MLNR, MLPH, MLST8,
MLX, MLXIP, MLXIPL, MLYCD, MMAB, MMADHC, MMD, MMD2, MME, MMEL1, MMGT1, MMP11, MMP14, MMP15, MMP16, MMP17, MMP2, MMP21, MMP23B, MMP24, MMP24OS, MMP25, MMP28, MMRN2, MMS19,
MMS22L, MMUT, MN1, MND1, MNMIP1, MNS1, MNT, MNX1, MNX1-AS2, MOAP1, MOB1A, MOB1B, MOB2, MOB3A, MOB3B, MOB3C, MOB4, MOBP, MOCOS, MOCS1, MOCS2, MOCS2-DT, MOCS3, MOGAT1, MOGAT2,
MOGAT3, MOK, MON1A, MON1B, MON2, MORC1, MORC2, MORC2-AS1, MORC3, MORC4, MORF4L1, MORF4L2, MORN1, MORN2, MORN3, MORN4, MORN5, MOSMO, MOSPD1, MOSPD2, MOSPD3, MOV10L1, MOXD1, MPC1, MPC1L,
MPC2, MPDU1, MPDU1-AS1, MPDZ, MPG, MPHOSPH10, MPHOSPH10P1, MPHOSPH6, MPHOSPH8, MPHOSPH9, MPI, MPL, MPLKIP, MPND, MPO, MPP1, MPP2, MPP3, MPPE1, MPPED2, MPRIP, MPST, MPV17, MPV17L, MPV17L2,
MPZL1, MRAP, MRAP2, MRAS, MRC2, MRE11, MRFAP1, MRFAP1L1, MRFAP1L2, MRGBP, MRGPRE, MRGPRF, MRGPRG-AS1, MRI1, MRLN, MRM1, MRM2, MRM3, MRM3P1, MRNIP, MRNIP-DT, MRO, MROH1, MROH2A, MROH5,
MROH6, MROH8, MRPL10, MRPL11, MRPL12, MRPL14, MRPL15, MRPL16, MRPL17, MRPL18, MRPL19, MRPL2, MRPL20, MRPL20-AS1, MRPL21, MRPL22, MRPL24, MRPL27, MRPL28, MRPL3, MRPL30, MRPL32, MRPL33, MRPL34, MRPL36,
MRPL37, MRPL38, MRPL39, MRPL4, MRPL40, MRPL42, MRPL43, MRPL45, MRPL46, MRPL47, MRPL48, MRPL49, MRPL50, MRPL51, MRPL52, MRPL53, MRPL55, MRPL57, MRPL57P3, MRPL58, MRPL9, MRPS10, MRPS11, MRPS12, MRPS14,
MRPS15, MRPS16, MRPS17, MRPS18A, MRPS2, MRPS22, MRPS23, MRPS24, MRPS27, MRPS28, MRPS30, MRPS30-DT, MRPS31, MRPS31P5, MRPS33, MRPS34, MRPS35, MRPS5, MRPS6, MRPS7, MRPS9, MRRF, MRS2, MRTFA, MRTFB,
MRTO4, MS4A12, MS4A18, MSANTD1, MSANTD2, MSANTD2-AS1, MSANTD2P1, MSANTD3, MSANTD4, MSC, MSC-AS1, MSH2, MSH3, MSH5, MSH5-SAPCD1, MSH6, MSI1, MSI2, MSL1, MSL2, MSL3, MSL3P1, MSLN, MSLNL, MSMO1,
MSMP, MSN, MSRA, MSRB1, MSRB2, MSRB3, MST1, MST1L, MST1R, MSTO1, MSX1, MSX2, MT-CO1, MT-CYB, MT-ND1, MT-ND2, MT-ND4, MT-ND4L, MT-ND5, MT-ND6, MT-RNR1, MT-RNR2, MT-TA, MT-TC, MT-TE,
MT-TF, MT-TH, MT-TI, MT-TL1, MT-TL2, MT-TM, MT-TN, MT-TP, MT-TQ, MT-TR, MT-TS2, MT-TT, MT-TV, MT-TW, MT-TY, MT1A, MT1B, MT1E, MT1F, MT1G, MT1H, MT1HL1, MT1IP, MT1JP, MT1M,
MT1P3, MT1X, MT2A, MT3, MTA1, MTA1-DT, MTA2, MTA3, MTAP, MTARC1, MTARC2, MTATP6P1, MTATP8P1, MTCH1, MTCH2, MTCL1, MTCL2, MTCO1P24, MTCO1P56, MTCO2P12, MTCO3P12, MTCP1, MTDH, MTDHP2, MTDHP3,
MTDHP4, MTDHP5, MTERF1, MTERF2, MTERF3, MTERF4, MTF1, MTF2, MTFMT, MTFP1, MTFR1, MTFR1L, MTFR2, MTG1, MTG2, MTHFD1, MTHFD1L, MTHFD2, MTHFD2L, MTHFD2P3, MTHFR, MTHFS, MTHFSD, MTIF2, MTIF3,
MTLN, MTM1, MTMR1, MTMR10, MTMR12, MTMR14, MTMR2, MTMR3, MTMR4, MTMR7, MTMR9, MTMR9LP, MTNAP1, MTND2P28, MTND4P12, MTND5P11, MTND5P2, MTNR1A, MTNR1B, MTO1, MTOR, MTPN, MTR, MTRES1, MTREX,
MTRF1L, MTRF1LP1, MTRFR, MTRR, MTSS1, MTSS2, MTTP, MTURN, MTUS1, MTUS1-DT, MTUS2, MTX1, MTX2, MTX3, MUC1, MUC12, MUC20, MUC3A, MUC4, MUC5B, MUC6, MUCL3, MUS81, MUTYH, MVB12A,
MVB12B, MVD, MVK, MVP, MX1, MX2, MXD1, MXD3, MXD4, MXI1, MXRA5, MXRA7, MXRA8, MYADM, MYADML, MYADML2, MYB, MYBBP1A, MYBL1, MYBL2, MYBPC2, MYBPHL, MYC, MYCBP, MYCBP2,
MYCBP2-AS1, MYCBPAP, MYCL, MYCN, MYCNOS, MYD88, MYDGF, MYEF2, MYEOV, MYG1, MYH10, MYH11, MYH14, MYH7B, MYH9, MYH9-DT, MYHAS, MYL11, MYL12-AS1, MYL12A, MYL12B, MYL3, MYL5, MYL6, MYL6B,
MYL6B-AS1, MYL7, MYL9, MYLIP, MYLK, MYLK2, MYMK, MYNN, MYO10, MYO15A, MYO15B, MYO18A, MYO19, MYO1B, MYO1B-AS1, MYO1C, MYO1D, MYO1E, MYO1F, MYO3A, MYO5A, MYO5B, MYO5C, MYO6, MYO7A,
MYO7B, MYO9A, MYO9B, MYOCD, MYOD1, MYOM2, MYOM3, MYORG, MYOZ3, MYPOP, MYRF, MYRIP, MYSM1, MYT1L, MYZAP, MZB1, MZF1, MZT1, MZT2A, MZT2B, N4BP1, N4BP2, N4BP2L1, N4BP2L2, N4BP3,
NAA10, NAA15, NAA16, NAA20, NAA30, NAA35, NAA38, NAA40, NAA50, NAA50P2, NAA60, NAA80, NAAA, NAALADL1, NAALADL2, NAB1, NAB1P1, NAB2, NABP1, NABP2, NACA, NACAD, NACC1, NACC2, NADK,
NADK2, NADSYN1, NAE1, NAF1, NAGA, NAGK, NAGLU, NAGPA, NAGPA-AS1, NAGS, NAIF1, NALCN, NALF2, NAMPT, NAMPT-AS1, NAMPTP1, NANOS1, NANOS3, NANP, NANS, NAP1L1, NAP1L3, NAP1L4, NAPA, NAPB,
NAPEPLD, NAPG, NAPRT, NAPSA, NAPSB, NARF, NARF-AS2, NARS1, NARS2, NAT10, NAT14, NAT16, NAT9, NATD1, NAV1, NAV2, NAXD, NAXE, NAXEP1, NBEA, NBEAL1, NBEAL2, NBN, NBPF1, NBPF11,
NBPF15, NBPF25P, NBPF3, NBR1, NCALD, NCAM1, NCAM1-AS2, NCAM2, NCAN, NCAPD2, NCAPD3, NCAPG, NCAPG2, NCAPH, NCAPH2, NCBP1, NCBP2, NCBP2AS2, NCBP3, NCDN, NCEH1, NCF4, NCK1, NCK1-DT, NCK2,
NCKAP1, NCKAP5-AS2, NCKAP5L, NCKIPSD, NCLN, NCMAP, NCOA1, NCOA2, NCOA3, NCOA4, NCOA6, NCOA7, NCOR1, NCOR2, NCR3LG1, NCS1, NDC80, NDE1, NDEL1, NDFIP1, NDFIP2, NDFIP2-AS1, NDN, NDNF, NDOR1,
NDRG1, NDRG2, NDRG3, NDRG4, NDST1, NDST2, NDST3, NDUFA10, NDUFA11, NDUFA12, NDUFA13, NDUFA2, NDUFA3, NDUFA6, NDUFA6-DT, NDUFA7, NDUFA8, NDUFAB1, NDUFAB1P1, NDUFAF1, NDUFAF2, NDUFAF2P1, NDUFAF3, NDUFAF4, NDUFAF5,
NDUFAF6, NDUFAF7, NDUFAF8, NDUFB1, NDUFB10, NDUFB11, NDUFB2, NDUFB2-AS1, NDUFB3, NDUFB5, NDUFB6, NDUFB7, NDUFB8, NDUFB9, NDUFC1, NDUFC2-KCTD14, NDUFS1, NDUFS2, NDUFS3, NDUFS5, NDUFS7, NDUFS8, NDUFV1, NDUFV1-DT, NDUFV2,
NDUFV2-AS1, NDUFV2P1, NDUFV3, NEAT1, NEBL, NECAB1, NECAB2, NECAB3, NECAP1, NECAP2, NECTIN1, NECTIN2, NECTIN3, NECTIN4, NEDD1, NEDD4, NEDD4L, NEFL, NEFM, NEGR1, NEIL1, NEIL2, NEIL3, NEK1, NEK10,
NEK11, NEK2, NEK2-DT, NEK3, NEK4, NEK4P2, NEK5, NEK6, NEK7, NEK8, NEK9, NELFA, NELFB, NELFCD, NELFE, NELL1, NELL2, NEMF, NEMP1, NEMP2, NEMP2-DT, NENF, NEO1, NEPRO-AS1, NET1,
NETO1, NETO2, NEU3, NEU4, NEUID, NEURL1, NEURL1B, NEURL2, NEURL3, NEURL4, NEUROD2, NEUROG1, NEUROG2, NEUROG2-AS1, NEUROG3, NEXN, NF1, NF2, NFAM1, NFASC, NFAT5, NFATC1, NFATC2, NFATC2IP, NFATC3,
NFATC4, NFE2L1, NFE2L1-DT, NFE2L2, NFE2L3, NFIA, NFIB, NFIB-AS1, NFIC, NFIL3, NFIX, NFKB1, NFKB2, NFKBIA, NFKBIB, NFKBID, NFKBIE, NFKBIZ, NFRKB, NFS1, NFU1, NFX1, NFXL1, NFYA, NFYB,
NFYC, NGDN, NGEF, NGF, NGFR, NGFR-AS1, NGLY1, NGRN, NHEJ1, NHERF1, NHERF2, NHLH1, NHLRC1, NHLRC2, NHLRC3, NHLRC4, NHP2, NHS, NHSL1, NHSL3, NIBAN2, NIBAN3, NICN1, NICOL1, NID2,
NIF3L1, NIFK, NIFK-AS1, NIFKP1, NIFKP2, NIM1K, NIN, NINJ1, NINJ2, NINJ2-AS1, NINL, NIP7, NIPA2, NIPAL1, NIPAL2, NIPAL3, NIPAL4, NIPBL, NIPSNAP1, NIPSNAP2, NIPSNAP3A, NIPSNAP3B, NISCH, NIT1, NIT2,
NKAIN1, NKAIN2, NKAIN3, NKAIN4, NKAPD1, NKAPL, NKAPP1, NKD1, NKD2, NKILA, NKIRAS1, NKIRAS2, NKPD1, NKRF, NKTR, NKX1-2, NKX2-1, NKX2-2, NKX2-5, NKX2-6, NKX2-8, NKX3-1, NKX6-1, NKX6-2, NLE1,
NLGN1, NLGN2, NLGN3, NLGN4X, NLK, NLN, NLRC3, NLRC5, NLRP1, NLRP14, NLRP2, NLRP6, NLRX1, NMD3, NME1, NME1-NME2, NME2, NME3, NME4, NME5, NME6, NME7, NME9, NMNAT1, NMNAT2,
NMNAT3, NMRAL1, NMRK1, NMRK2, NMT1, NMT2, NMU, NMUR1, NNAT, NNMT, NNT, NOB1, NOC2L, NOC2LP1, NOC3L, NOC4L, NOCT, NOD1, NOD2, NOG, NOL10, NOL11, NOL3, NOL4, NOL4L,
NOL4L-AS1, NOL4L-DT, NOL6, NOL7, NOL8, NOL9, NOLC1, NOM1, NOMO1, NOMO2, NOMO3, NOP14, NOP16, NOP2, NOP35P1, NOP53, NOP56, NOP58, NOP9, NOPCHAP1, NORAD, NOS1, NOS1AP, NOS3, NOSIP,
NOTCH1, NOTCH2, NOTCH3, NOTCH4, NOTUM, NOVA1, NOVA1-DT, NOVA2, NOX4, NOX5, NOXA1, NOXO1, NPAP1, NPAP1P4, NPAS1, NPAS2, NPAS3, NPAS4, NPAT, NPB, NPC1, NPC1L1, NPC2, NPEPPS, NPEPPSP1,
NPFFR1, NPHP1, NPHP3, NPHP3-AS1, NPHP4, NPHS1, NPHS2, NPIPB2, NPL, NPLOC4, NPM1, NPM2, NPNT, NPPB, NPPC, NPR1, NPR2, NPR3, NPRL2, NPRL3, NPSR1, NPTN, NPTX1, NPTX2, NPTXR,
NPW, NPY, NPY1R, NPY2R, NPY4R, NPY5R, NQO1, NQO1-DT, NQO2, NQO2-AS1, NR0B1, NR0B2, NR1D1, NR1D2, NR1H2, NR1H3, NR1I2, NR1I3, NR2C1, NR2C2, NR2E1, NR2F1, NR2F1-AS1, NR2F2, NR2F2-AS1,
NR2F6, NR3C1, NR3C2, NR4A1, NR4A2, NR4A3, NR5A1, NR5A2, NR6A1, NRARP, NRAS, NRAV, NRBF2, NRBP1, NRBP2, NRCAM, NRDC, NRDE2, NREP, NREPP2, NRF1, NRG1, NRG1-IT1, NRG2, NRG3,
NRG4, NRGN, NRIP1, NRIP3, NRIP3-DT, NRK, NRL, NRM, NRN1, NRN1L, NRP1, NRP2, NRROS, NRSN1, NRSN2, NRSN2-AS1, NRXN1, NRXN2, NRXN3, NSA2, NSD1, NSD2, NSD3, NSDHL, NSFL1C,
NSG1, NSG2, NSL1, NSMAF, NSMCE1, NSMCE1-DT, NSMCE2, NSMCE4A, NSMF, NSRP1, NSUN2, NSUN3, NSUN4, NSUN5, NSUN6, NSUN7, NT5C, NT5C1A, NT5C1B, NT5C2, NT5C3A, NT5C3AP1, NT5C3B, NT5DC1, NT5DC2,
NT5DC3, NT5DC4, NT5E, NT5M, NTAN1, NTAN1P2, NTAQ1, NTF3, NTF4, NTHL1, NTM, NTMT1, NTN1, NTN4, NTN5, NTNG1, NTNG2, NTPCR, NTRK1, NTRK2, NTRK3, NTSR1, NTSR2, NUAK2, NUB1,
NUBP1, NUBP2, NUBPL, NUCB1, NUCB2, NUCLEOLIN, NUDC, NUDCD1, NUDCD2, NUDCD3, NUDT1, NUDT10, NUDT11, NUDT14, NUDT16, NUDT16-DT, NUDT16L1, NUDT16L2P, NUDT17, NUDT18, NUDT19P6, NUDT2, NUDT21, NUDT22, NUDT4,
NUDT6, NUDT7, NUDT8, NUDT9, NUF2, NUFIP1, NUMA1, NUMA1-AS1, NUMBL, NUP133, NUP153, NUP155, NUP160, NUP188, NUP210, NUP210L, NUP214, NUP37, NUP42, NUP43, NUP50, NUP50-DT, NUP54, NUP58, NUP62,
NUP85, NUP88, NUP93, NUP93-DT, NUP98, NUPR2, NUS1, NUSAP1, NUTF2, NUTM1, NUTM2A-AS1, NUTM2B-AS1, NVL, NWD2, NXF1, NXF3, NXN, NXNL2, NXPE3, NXPH1, NXPH2, NXPH3, NXPH4, NXT1, NXT2,
NYAP1, OAF, OARD1, OAS3, OAT, OAZ1, OAZ2, OAZ3, OBI1, OBI1-AS1, OBSCN, OBSCN-AS1, OBSL1, OCA2, OCEL1, OCIAD1, OCLN, OCRL, ODAD1, ODAD2, ODAD3, ODAD4, ODC1, ODF2, ODF2L,
ODR4, OFD1, OFD1P17, OGA, OGDH, OGDHL, OGFOD1, OGFOD2, OGFOD3, OGFR, OGFR-AS1, OGFRL1, OGG1, OIP5, OIP5-AS1, OLA1, OLA1P2, OLFM1, OLFM2, OLFM3, OLFML2A, OLFML2B, OLIG1, OLIG2, OLMALINC,
OMA1, OMP, ONECUT1, ONECUT2, OOEP, OPA1, OPA3, OPCML, OPHN1, OPLAH, OPN1LW, OPN3, OPN4, OPRD1, OPRK1, OPRL1, OPRM1, OPTN, OR2AE1, OR2I1, OR2W1-AS1, OR4G3P, OR4G4P, OR7E14P, OR7E156P,
OR7E159P, OR8K4P, ORAI1, ORAI2, ORAI3, ORC2, ORC3, ORC4, ORC5, ORC6, ORMDL1, ORMDL3, OS9, OSBP2, OSBPL10, OSBPL11, OSBPL1A, OSBPL3, OSBPL5, OSBPL6, OSBPL7, OSBPL8, OSBPL9, OSCAR, OSCP1,
OSER1, OSER1-DT, OSGEP, OSGIN2, OSM, OSMR, OSR1, OSR2, OST4, OSTCP1, OSTF1, OSTM1, OTOF, OTOG, OTOP1, OTOP1P1, OTOP2, OTOP3, OTP, OTUB1, OTUB2, OTUD1, OTUD3, OTUD4, OTUD5,
OTUD6B, OTUD6B-AS1, OTUD7B, OTULIN, OTULIN-DT, OTULINL, OTX1, OTX2, OVCA2, OVOL1, OVOL2, OVOL3, OVOS2P, OXA1L, OXA1L-DT, OXCT1, OXCT2, OXCT2P1, OXGR1, OXLD1, OXNAD1, OXR1, OXSM, OXSR1, OXT,
OXTR, P2RX1, P2RX2, P2RX4, P2RX5, P2RX5-TAX1BP3, P2RX6, P2RY11, P2RY2, P2RY6, P3H1, P3H2, P3H2-AS1, P3H3, P3H4, P3R3URF, P3R3URF-PIK3R3, P4HA1, P4HA2, P4HA3-AS1, P4HB, P4HTM, PA2G4, PAAF1, PABIR1,
PABIR2, PABIR3, PABPC1, PABPC1L, PABPC1L2A, PABPC4, PABPC5, PABPN1, PACC1, PACRG, PACRGL, PACS1, PACS2, PACSIN1, PACSIN2, PACSIN3, PADI2, PAEP, PAF1, PAFAH1B1, PAFAH1B2, PAFAH1B3, PAFAH2, PAG1, PAGE3,
PAGE4, PAH, PAICS, PAIP1, PAIP2, PAK1, PAK1IP1, PAK3, PAK4, PAK5, PAK6-AS1, PALB2, PALD1, PALLD, PALM, PALM2, PALM2AKAP2, PALM3, PALS1, PALS2, PAM, PAM16, PAMR1, PAN3, PANK1,
PANK1-AS1, PANK2, PANK3, PANK3P1, PANK4, PANX1, PANX2, PAOX, PAPLN, PAPOLA, PAPOLB, PAPOLG, PAPSS1, PAPSS2, PAQR3, PAQR4, PAQR5, PAQR5-DT, PAQR6, PAQR8, PAQR9, PAQR9-AS1, PARAIL, PARD3, PARD3B,
PARD6A, PARD6B, PARD6G, PARD6G-AS1, PARG, PARGP1, PARK7, PARL, PARLP1, PARLP2, PARM1, PARN, PARP1, PARP10, PARP11, PARP12, PARP14, PARP15, PARP16, PARP1P1, PARP2, PARP3, PARP4, PARP6, PARP8,
PARP9, PARPBP, PARS2, PARVA, PARVB, PARVG, PASD1, PASK, PATJ, PATL1, PATL1-DT, PATL2, PATZ1, PAWR, PAWRP1, PAX1, PAX2, PAX3, PAX4, PAX5, PAX6, PAX7, PAX8, PAX8-AS1, PAX9,
PAXBP1, PAXBP1-AS1, PAXIP1, PAXIP1-DT, PBK, PBLD, PBRM1, PBX1, PBX2, PBX3, PBX4, PC, PCAT7, PCBD1, PCBD2, PCBP1, PCBP1-AS1, PCBP2, PCBP3, PCBP4, PCCA, PCCB, PCDH1, PCDH10, PCDH10-DT,
PCDH15, PCDH17, PCDH19, PCDH20, PCDH7, PCDH9, PCDHA10, PCDHA11, PCDHA12, PCDHA2, PCDHA5, PCDHAC1, PCDHB1-AS1, PCDHB2, PCDHB3, PCDHGA8, PCDHGB2, PCDHGB6, PCDHGC4, PCED1A, PCED1CP, PCF11, PCGF1, PCGF2, PCGF3,
PCGF3-AS1, PCGF5, PCGF6, PCID2, PCIF1, PCK1, PCK2, PCLAF, PCLO, PCM1, PCMT1, PCMTD1, PCMTD2, PCNA, PCNP, PCNT, PCNX1, PCNX2, PCNX3, PCNX4, PCNX4-DT, PCOLCE, PCOLCE-AS1, PCOLCE2, PCP2,
PCP4, PCSK1N, PCSK2, PCSK4, PCSK5, PCSK6, PCSK7, PCTP, PCYOX1, PCYOX1L, PCYT1A, PCYT2, PDAP1, PDCD1, PDCD10, PDCD11, PDCD2, PDCD2L, PDCD2P1, PDCD4, PDCD5, PDCD6, PDCD6IP, PDCD6IPP2, PDCD7,
PDCL, PDCL2, PDCL3, PDE11A, PDE1B, PDE1C, PDE2A, PDE2A-AS1, PDE3A, PDE3B, PDE4A, PDE4B, PDE4C, PDE4D, PDE4D-AS1, PDE4DIP, PDE5A, PDE6B, PDE6D, PDE7A, PDE7B, PDE7B-AS1, PDE8A, PDE8B, PDE9A,
PDF, PDGFA, PDGFA-DT, PDGFB, PDGFC, PDGFD, PDGFRA, PDGFRB, PDHA1, PDHA2, PDHB, PDHX, PDIA2, PDIA3, PDIA4, PDIA5, PDIA6, PDIK1L, PDK1, PDK2, PDK3, PDK4, PDLIM1, PDLIM2, PDLIM3,
PDLIM4, PDLIM5, PDLIM7, PDP1, PDP2, PDPK1, PDPN, PDPR, PDPR2P, PDRG1, PDS5A, PDS5B, PDSS1, PDSS2, PDX1, PDXDC1, PDXDC2P, PDXDC2P-NPIPB14P, PDXK, PDXP, PDXP-DT, PDZD11, PDZD2, PDZD4, PDZD7,
PDZD8, PDZD9, PDZK1IP1, PDZK1P1, PDZRN3, PDZRN4, PEA15, PEAK1, PEAK3, PEAR1, PEBP4, PEBP4-AS1, PECR, PEDS1, PEDS1-UBE2V1, PEF1, PEG10, PEG13, PEG3, PELATON, PELI2, PELI3, PELO-AS1, PELP1, PELP1-DT,
PEMT, PENK, PENK-AS1, PEPD, PER1, PER2, PER3, PERM1, PES1, PES1P1, PET100, PET117, PEX1, PEX10, PEX11A, PEX11B, PEX11G, PEX12, PEX13, PEX14, PEX16, PEX19, PEX2, PEX26, PEX3,
PEX39, PEX5, PEX5L, PEX6, PFAS, PFDN2, PFDN4, PFKFB2, PFKFB3, PFKFB3-AS1, PFKFB4, PFKL, PFKM, PFKP, PFKP-DT, PFN1, PFN2, PFN3, PFN4, PGAM1, PGAM1P5, PGAM4, PGAM5, PGAP1, PGAP2,
PGAP3, PGAP4, PGAP6, PGBD1, PGBD2, PGBD4, PGBD5, PGCKA1, PGD, PGF, PGGHG, PGK1, PGLS, PGLS-DT, PGLYRP1, PGM1, PGM2, PGM2L1, PGM3, PGM5, PGM5P2, PGM5P3-AS1, PGP, PGPEP1, PGPEP1L,
PGR, PGRMC1, PGRMC2, PGS1, PHACTR2, PHACTR3, PHACTR3-AS1, PHACTR4, PHAF1, PHAX, PHB2, PHC1, PHC2, PHC3, PHETA1, PHETA2, PHF1, PHF10, PHF11, PHF12, PHF13, PHF14, PHF19, PHF2, PHF20,
PHF20L1, PHF21A, PHF21B, PHF23, PHF24, PHF3, PHF5A, PHF6, PHF7, PHF8, PHGR1, PHIP, PHKA1, PHKA2, PHKB, PHKG1, PHKG2, PHLDA1, PHLDA1-AS1, PHLDA2, PHLDA3, PHLDB1, PHLDB2, PHLDB3, PHLPP1,
PHLPP2, PHOSPHO1, PHOSPHO2, PHOX2A, PHPT1, PHRF1, PHTF1, PHTF2, PHYH, PHYHD1, PHYHIP, PHYHIPL, PHYKPL, PI16, PI4K2B, PI4KA, PI4KB, PIANP, PIAS1, PIAS2, PIAS3, PIAS4, PIBF1, PICALM, PICART1,
PICK1, PID1, PIDD1, PIERCE1, PIERCE2, PIEZO1, PIEZO1-AS1, PIEZO2, PIF1, PIGA, PIGC, PIGF, PIGG, PIGH, PIGK, PIGL, PIGM, PIGN, PIGO, PIGO-AS1, PIGP, PIGQ, PIGR, PIGS, PIGT,
PIGU, PIGV, PIGW, PIGX, PIGZ, PIH1D1, PIH1D2, PIK3AP1, PIK3C2A, PIK3C2B, PIK3C3, PIK3CA, PIK3CA-DT, PIK3CB, PIK3CD, PIK3CD-AS2, PIK3IP1, PIK3R1, PIK3R2, PIK3R3, PIK3R5, PIK3R5-DT, PIKFYVE, PILRA, PILRB,
PIM1, PIM2, PIM3, PIMREG, PIN1, PIN1-DT, PIN1P1, PIN4, PINK1, PINLYP, PINX1, PIP4K2A, PIP4K2B, PIP4K2C, PIP4P1, PIP4P2, PIP5K1A, PIP5K1B, PIP5K1C, PIP5KL1, PIPOX, PIPSL, PIR, PISD, PITHD1,
PITPNA, PITPNA-AS1, PITPNB, PITPNC1, PITPNM1, PITPNM2, PITPNM3, PITRM1, PITX1, PITX1-AS1, PITX2, PITX3, PIWIL1, PIWIL2, PIWIL4, PIWIL4-AS1, PJA1, PJA2, PJVK, PKD1, PKD1-AS1, PKD1L1, PKD1L2, PKD1P3, PKD1P6,
PKD1P6-NPIPP1, PKD2, PKD2L2, PKDCC, PKDREJ, PKHD1L1, PKIA, PKIB, PKIG, PKM, PKMYT1, PKN1, PKN2, PKN3, PKNOX1, PKNOX2, PKNOX2-DT, PKP1, PKP2, PKP3, PKP4, PLA2G12A, PLA2G15, PLA2G1B, PLA2G4B,
PLA2G4C, PLA2G4D, PLA2G4E-AS1, PLA2G4F, PLA2G6, PLA2G7, PLAA, PLAAT1, PLAAT3, PLAAT4, PLAAT5, PLAC8, PLAC9, PLAC9P1, PLAG1, PLAG1P1, PLAGL1, PLAGL2, PLAT, PLAUR, PLB1, PLBD1, PLBD1-AS1, PLBD2, PLCB2,
PLCB3, PLCB4, PLCD1, PLCD3, PLCG1, PLCG1-AS1, PLCH1, PLCH2, PLCL1, PLCL2, PLCXD1, PLCXD2, PLCZ1, PLD1, PLD2, PLD3, PLD4, PLD5, PLD6, PLEC, PLEK2, PLEKHA1, PLEKHA2, PLEKHA3, PLEKHA4,
PLEKHA5, PLEKHA6, PLEKHA7, PLEKHA8, PLEKHA8P1, PLEKHB1, PLEKHB2, PLEKHD1, PLEKHF1, PLEKHF2, PLEKHG1, PLEKHG2, PLEKHG3, PLEKHG4, PLEKHG4B, PLEKHG5, PLEKHG6, PLEKHH1, PLEKHH2, PLEKHH3, PLEKHJ1, PLEKHM1, PLEKHM1P1, PLEKHM2, PLEKHM3,
PLEKHN1, PLEKHO1, PLEKHO2, PLGRKT, PLIN1, PLIN2, PLIN3, PLIN4, PLIN5, PLK1, PLK2, PLK3, PLK4, PLK5, PLLP, PLOD1, PLOD2, PLOD3, PLP2, PLPBP, PLPP1, PLPP2, PLPP3, PLPP4, PLPP5,
PLPPR1, PLPPR2, PLPPR3, PLPPR5, PLRG1, PLS1, PLS3, PLSCR1, PLSCR2, PLSCR3, PLSCR4, PLTP, PLVAP, PLXDC1, PLXDC2, PLXNA1, PLXNA2, PLXNA3, PLXNA4, PLXNB1, PLXNB2, PLXNB3, PLXNC1, PLXNC1-AS1, PLXND1,
PM20D2, PMAIP1, PMEL, PMEPA1, PMF1, PMF1-BGLAP, PML, PMP22, PMPCA, PMPCB, PMS1, PMS2, PMS2CL, PMS2P3, PMS2P4, PMS2P7, PNCK, PNKD, PNKP, PNLDC1, PNMA1, PNMA2, PNMA3, PNMA5, PNMA8A,
PNMA8B, PNMA8C, PNMT, PNN, PNO1, PNP, PNPLA1, PNPLA2, PNPLA3, PNPLA4, PNPLA5, PNPLA6, PNPLA7, PNPLA8, PNPO, PNPT1, PNRC1, PNRC1-DT, PNRC2, POC1A, POC5, PODN, PODNL1, PODXL, PODXL2,
POFUT1, POFUT2, POFUT3, POFUT4, POGK, POGLUT1, POGLUT2, POGLUT3, POGZ, POLA1, POLA2, POLB, POLD1, POLD2, POLD3, POLD4, POLDIP2, POLDIP3, POLE, POLE2, POLE3, POLE4, POLE4P1, POLG, POLG-DT,
POLG2, POLH, POLI, POLK, POLL, POLM, POLN, POLR1A, POLR1B, POLR1C, POLR1E, POLR1G, POLR1H, POLR1HASP, POLR2B, POLR2C, POLR2D, POLR2E, POLR2F, POLR2F-AS1, POLR2H, POLR2I, POLR2J4, POLR2L, POLR2M,
POLR3B, POLR3C, POLR3D, POLR3DP1, POLR3E, POLR3F, POLR3G, POLR3H, POLR3K, POLRMT, POLRMTP1, POLRMTP2, POM121, POM121C, POM121L12, POM121L13P, POM121L2, POMC, POMGNT1, POMGNT2, POMK, POMP, POMT1, POMT2, POMZP3
